Organism: Canis lupus familiaris
Source: Gene Ontology annotations
Aspect: molecular function
Evidence codes: IBA biological aspect of ancestor

Shown not to apply (1):
- THNSL2: enables, IBA

GO term: threonine synthase activity
Catalysis of the reaction: O-phospho-L-homoserine + H2O = L-threonine + phosphate.
Identifier: GO:0004795
Parent terms: is a carbon-oxygen lyase activity, acting on phosphates
